# NAD+-histone H3S10 serine ADP-ribosyltransferase activity

Organism: Canis lupus familiaris
Source: Gene Ontology annotations
Aspect: molecular function
Evidence codes: IEA electronic annotation

Catalysis of the transfer of ADP-ribose groups to the serine-10 or an equivalent residue of the N-terminal tail of histone H3.

Genes annotated directly (1):
- PARP1 (poly(ADP-ribose) polymerase 1): enables, IEA

Identifier: GO:0140817
Synonyms: NAD+-histone H3-S10 serine ADP-ribosyltransferase activity; NAD+-histone-serine ADP-ribosyltransferase activity (H3-S10 specific)
Parent terms: is a NAD+-protein-serine ADP-ribosyltransferase activity
